Gene set: reproductive system development (GO:0061458)
Species: Caenorhabditis elegans
Database: WormEnrichr library Coexpression Predicted GO Biological Process 2018
Set type: genes predicted for the term from their co-expression with genes already linked to it

Genes (94):
- F23C8.13 (PDZ domain-containing protein)
- usp-46 (Ubiquitin carboxyl-terminal hydrolase 46)
- epg-9 (Autophagy-related protein 101)
- lpd-3 (Bridge-like lipid transfer protein family member 1 C-terminal domain-containing protein)
- let-502 (Rho-associated protein kinase let-502)
- ndx-9 (NAD(+) diphosphatase;NAD-capped RNA hydrolase ndx-9)
- unc-87 (Protein unc-87)
- ser-5 (G-protein coupled receptors family 1 profile domain-containing protein)
- smg-2 (Regulator of nonsense transcripts 1)
- hda-2 (Putative histone deacetylase 2)
- pkc-2 (Protein kinase C;Protein kinase C-like 2)
- mpk-1 (Mitogen-activated protein kinase mpk-1)
- rbr-2 (Lysine-specific demethylase rbr-2)
- hsf-1 (Heat shock transcription factor hsf-1)
- C56C10.9 (45 kDa calcium-binding protein)
- mix-1 (Mitotic chromosome and X-chromosome-associated protein mix-1)
- nhr-31 (Nuclear hormone receptor family member nhr-31)
- pac-1 (GTPase-activating protein pac-1;PH domain-containing protein;Rho-GAP domain-containing protein)
- frm-1 (Moesin/ezrin/radixin homolog 1)
- kin-18 (Serine/threonine-protein kinase SULU)
- gad-2 (G_PROTEIN_RECEP_F1_2 domain-containing protein)
- vps-13D (Ricin B-type lectin domain-containing protein)
- C04F12.8 (Protein-tyrosine-phosphatase)
- xpg-1 (XPG (Xeroderma Pigmentosum group G) DNA repair gene homolog)
- R05D3.12 (DNA topoisomerase 2;Putative DNA topoisomerase 2, mitochondrial)
- akt-1 (Serine/threonine-protein kinase akt-1)
- ubr-5 (E3 ubiquitin-protein ligase UBR5)
- mtk-1 (Protein kinase domain-containing protein)
- C36E6.2 (Nbr1 FW domain-containing protein)
- msh-5 (MutS protein homolog 5)
- prx-10 (Peroxisome biogenesis factor 10;Tryptophan--tRNA ligase, mitochondrial)
- W04G3.5 (Ribose-phosphate pyrophosphokinase N-terminal domain-containing protein)
- srh-248 (Serpentine Receptor, class H)
- dcap-2 (m7GpppN-mRNA hydrolase dcap-2)
- F36D4.4 (G-protein coupled receptors family 1 profile domain-containing protein)
- srh-252 (Serpentine Receptor, class H)
- sin-3 (Paired amphipathic helix protein sin-3)
- col-52 (Collagen triple helix repeat protein)
- daf-15 (Raptor N-terminal CASPase-like domain-containing protein)
- gcy-34 (Soluble guanylate cyclase gcy-34)
- pkc-1 (Protein kinase C;Protein kinase C-like 1B)
- egl-26 (Egg-laying defective protein 26)
- rnh-1.0 (Ribonuclease H1;ribonuclease H)
- crtc-1 (CREB-regulated transcription coactivator 1 homolog)
- wsp-1 (CRIB domain-containing protein)
- crn-3 (Exosome complex component 10 homolog)
- san-1 (BUB1 N-terminal domain-containing protein)
- dhc-1 (Dynein heavy chain, cytoplasmic)
- ace-3 (Carboxylic ester hydrolase)
- sqst-2 (ZZ-type domain-containing protein)
- mig-32 (Polycomb group RING finger protein 3 homolog mig-32)
- ric-7 (CRAL-TRIO domain-containing protein;DUF1336 domain-containing protein;uncharacterized protein)
- trr-1 (Transcription-associated protein 1)
- Y42A5A.1 (Aminopeptidase)
- zipt-15 (Zinc transporter ZIP8)
- atl-1 (Serine/threonine-protein kinase ATR;non-specific serine/threonine protein kinase)
- cyp-36A1 (putative cytochrome P450 CYP36A1)
- rbg-2 (Rab3 GTPase-activating protein regulatory subunit)
- timp-1 (NTR domain-containing protein)
- vha-2 (V-type proton ATPase 16 kDa proteolipid subunit c 3)
- sur-6 (Serine/threonine-protein phosphatase 2A regulatory subunit sur-6)
- tfbm-1 (Dimethyladenosine transferase 1, mitochondrial)
- mes-4 (Histone-lysine N-methyltransferase mes-4)
- ppfr-1 (Serine/threonine-protein phosphatase 4 regulatory subunit 1)
- apn-1 (Apurinic-apyrimidinic endonuclease)
- ddb-1 (DNA damage-binding protein 1)
- ced-5 (Dedicator of cytokinesis protein 1)
- cka-1 (Choline/ethanolamine kinase)
- egrh-1 (Early growth response factor homolog 1)
- pdk-1 (3-phosphoinositide-dependent protein kinase 1)
- ist-1 (IRS-type PTB domain-containing protein)
- srh-227 (Serpentine Receptor, class H)
- atg-13 (Autophagy-related protein 13 homolog)
- aap-1 (SH2 domain-containing protein)
- thoc-2 (THO complex subunit 2)
- ogt-1 (UDP-N-acetylglucosamine--peptide N-acetylglucosaminyltransferase;protein O-GlcNAc transferase)
- twk-18 (TWiK family of potassium channels protein 18)
- eat-16 (RGS domain-containing protein;Regulator of G-protein signaling 7)
- R12E2.11 (Orotate phosphoribosyltransferase)
- F46F11.1 (Inositol hexakisphosphate and diphosphoinositol-pentakisphosphate kinase)
- polq-1 (DNA polymerase theta)
- rad-50 (DNA repair protein rad-50;Zinc-hook domain-containing protein)
- athp-2 (Bromodomain adjacent to zinc finger domain protein 1A)
- riok-1 (Serine/threonine-protein kinase RIO1)
- eri-1 (3'-5' exonuclease eri-1)
- tgs-1 (Trimethylguanosine synthase)
- nca-2 (Ion transport domain-containing protein)
- tbc-10 (Rab-GAP TBC domain-containing protein)
- tsp-15 (Tetraspanin-15)
- tbc-19 (TBC1 domain family member 2B)
- let-363 (Target of rapamycin homolog)
- sqv-3 (Xylosylprotein 4-beta-galactosyltransferase)
- pxf-1 (Rap guanine nucleotide exchange factor;Rap guanine nucleotide exchange factor 2)
- unc-76 (MitMem_reg domain-containing protein;UNC-76)
